microRNA set: regulation of protein targeting to mitochondrion (GO:1903214)
Species: Mus musculus
Database: miEAA, GO Annotations indirect mature

microRNAs (3):
- mmu-miR-421-5p
- mmu-miR-615-5p
- mmu-miR-758-3p
